# SAGE family (SAGE)

Organism: Homo sapiens
Source: HGNC gene groups

Members (4):
- SAGE3P (sarcoma antigen 3, pseudogene)
- SAGE2P (sarcoma antigen 2, pseudogene)
- SAGE1 (sarcoma antigen 1)
- SAGE4P (sarcoma antigen 4, pseudogene)

Identifier: HGNC group 1847
